Organism: Escherichia coli K-12
Source: Gene Ontology annotations
Aspect: molecular function
Evidence codes: IBA biological aspect of ancestor; IDA direct assay; IEA electronic annotation; IMP mutant phenotype

Genes annotated directly (2):
- hemA: enables, IDA PMID:12370189; IEA; IBA
- yfdG (putative bactoprenol-linked glucose translocase): enables, IDA PMID:1990004; IMP PMID:2548996

GO term: glutamyl-tRNA reductase (NADP+) activity
Catalysis of the reaction: (S)-4-amino-5-oxopentanoate + NADP+ + tRNA(Glu) = L-glutamyl-tRNA(Glu) + H+ + NADPH.
Identifier: GO:0008883
Parent terms: is a oxidoreductase activity, acting on the aldehyde or oxo group of donors, NAD or NADP as acceptor; is a catalytic activity, acting on a tRNA
